PMC6604319-13072 2019 278 MOESM3 ESM.xlsx-CEM Ect TET2 DEGs DMRs hDMRs-Unnamed 6 TET2
Homo sapiens, Enrichr library Rummagene transcription factors

Study: PMC6604319
Set type: gene sets mined from supplementary tables of open-access papers
Resource: https://rummagene.com/

Genes (9):
PKMYT1, DTX2, SHISA2, FLI1, MED22, AMPD3, PARL, NR2C2AP, TXN2
